Organism: Drosophila melanogaster
Source: FlyEnrichr library GO Biological Process GeneRIF Predicted zscore
Set type: genes predicted for the term from their co-expression with genes already linked to it

Genes (119):
miple1, futsch, Syn, tow, ths, cpo, 2mit, sNPF, Nlg3, Dop1R1, fwe, pan, Rh7, pHCl-1, bchs, Tace, sns, Pde6, Vha100-1, Galphaq, stmA, beat-Ia, Rab3, brp, sgg,
CASK, nwk, Snap25, Dscam2, Sema1a, Pvf3, mei-P26, rut, Ddc, Ace, mGluR, eys, anchor, Atpalpha, ps, Gfrl, shi, eIF4EHP, Alk, csw, alphaSnap, 5-HT2B, Pka-C1, CaMKII, cmpy,
dlg1, robo3, Plc21C, inaE, Appl, Cow, Aplip1, Syt4, ey, Atg1, slgA, Rop, Syt1, toy, Lar, Dop1R2, Cds, Ten-a, nSyb, Nf1, Synj, tau, Ae2, Octalpha2R, fred,
Hs3st-B, Sh, unc-13, Rbp, Shal, jeb, RabX4, Sik2, Actbeta, Nep3, Lgr1, AGO1, side, qvr, cpx, rdgB, pre-mod(mdg4)-AD, Hs3st-A, wit, bun, lap, 5-HT1A, comt, List, rg,
Pur-alpha, Galphao, norpA, Ggamma1, Mctp, Schip1, Zyx, Lrp4, Lis-1, dnc, Nlg2, Oamb, Dap160, Cadps, unc-104, Rbfox1, Nrx-1, Tob, Tusp

Gene set: synaptic vesicle transport (GO:0048489)
